Dilatation of the ventricular cavity
Homo sapiens, Human Phenotype Ontology gene annotations

A localized outpouching of ventricular cavity that is generally associated with dyskinesia and paradoxical expansion during systole.

Identifier: HP:0006698
Parent terms: is a Abnormal cardiac ventricle morphology

Genes with this phenotype in their diseases (11):
- ALDH18A1 (aldehyde dehydrogenase 18 family member A1): Autosomal dominant cutis laxa (ORPHA:90348, occasional)
- EFEMP2 (EGF-like fibulin extracellular matrix protein 2): Autosomal recessive cutis laxa type 1 (ORPHA:90349, occasional)
- ELN (elastin): Autosomal dominant cutis laxa (ORPHA:90348, occasional)
- FBLN5 (fibulin 5): Autosomal dominant cutis laxa (ORPHA:90348, occasional); Autosomal recessive cutis laxa type 1 (ORPHA:90349, occasional)
- FOCAD (focadhesin): liver disease, severe congenital (OMIM:619991, 2/14)
- GMPPB (GDP-mannose pyrophosphorylase B): GMPPB-related limb-girdle muscular dystrophy R19 (ORPHA:363623, occasional)
- LTBP1 (latent transforming growth factor beta binding protein 1): Autosomal recessive cutis laxa type 1 (ORPHA:90349, occasional)
- NDE1 (nudE neurodevelopment protein 1): Hydranencephaly (ORPHA:2177, frequent)
- NPPA (natriuretic peptide A): atrial standstill 2 (OMIM:615745)
- PKP2 (plakophilin 2): arrhythmogenic right ventricular dysplasia 9 (OMIM:609040)
- RPL10 (ribosomal protein L10): X-linked intellectual disability-cerebellar hypoplasia-spondylo-epiphyseal dysplasia syndrome (ORPHA:459070, occasional)
